AA amyloidosis
Homo sapiens, Orphanet rare diseases and associated genes

A rare amyloidosis that complicates chronic inflammatory disorders and is characterized by the aggregation and deposition of amyloid fibrils composed of serum amyloid A protein, an acute phase reactant. The kidney is involved in virtually all patients and dominates the clinical picture. Other frequently involved sites are the liver, the spleen, suprarenal gland, gut and less frequently the heart.

Identifier: ORPHA:85445
Parent terms: is a Non-familial restrictive cardiomyopathy; is a Acquired amyloid peripheral neuropathy; is a Non-genetic systemic disease with glomerulopathy as a major feature; is a Amyloidosis

Associated genes (1):
- SAA1 (serum amyloid A1): major susceptibility factor, PMID:16118480 PMID:16874691 PMID:16219644
